# lymphocyte

Organism: Danio rerio
Source: ZFIN single-gene phenotypes, by affected structure or process
Aspect: zebrafish anatomy

A cell of the B cell, T cell, or natural killer cell lineage.

Genes whose perturbation gives this phenotype (11):
- drc9 (dynein regulatory complex subunit 9): (decreased amount) WT + MO1-drc9 ZDB-PUB-140513-54
- mir142a (microRNA 142a): (decreased amount) mir142a<ioz13/ioz13> ZDB-PUB-170214-237
- runx1 (RUNX family transcription factor 1): (decreased amount) runx1<hg1/hg1> ZDB-PUB-100223-24
- nol9 (nucleolar protein 9): (decreased amount) nol9<sa1022/sa1022> ZDB-PUB-151202-3
- prkdc (protein kinase, DNA-activated, catalytic subunit): (decreased amount) prkdc<yu27/yu27> (AB) ZDB-PUB-160828-5
- camk4 (calcium/calmodulin dependent protein kinase IV): (decreased amount) WT + MO1-camk4 ZDB-PUB-140513-54
- rag1 (recombination activating 1): (decreased amount) rag1<t26683/t26683> ZDB-PUB-090217-2
- rag2 (recombination activating gene 2): (decreased amount) rag2<fb101/fb101> (AB) ZDB-PUB-140722-20
- ackr5 (atypical chemokine receptor 5): (decreased amount) ackr5<bns289/bns289> ZDB-PUB-200825-9
- adtrp1 (androgen dependent TFPI regulating protein 1): (absent) WT + MO1-adtrp1 ZDB-PUB-170908-11
- ltv1 (LTV1 ribosome biogenesis factor): (decreased amount) ltv1<swu54/swu54> (TU) ZDB-PUB-211026-10

Further genes annotated to more specific terms (31):
tlr4bb, rcor1, zap70, psmd13, kalrnb, cisha, pdgfra, rpl22, phf6, klf9, nfkbiaa, mfn2, pdia5, tbl3, akap10, bcl11ba, tnfrsf1b, il2rga, kalrna, jam3b, npas4l, sox10, bcas2, tfap2a, top3a,
tnfa, med12, rpl22l1, myd88, rb1, tnfaip3

Identifier: ZFA:0009250
Synonyms: lymphocytes
Parent terms: is a mononuclear cell
Child terms with annotated genes: T cell (31); B cell (3)
